GO term: Rad6-Rad18 complex
Species: Macaca mulatta
Database: Gene Ontology annotations
Description: A ubiquitin ligase complex found to be involved in post-replicative bypass of UV-damaged DNA and UV mutagenesis. In S. cerevisiae, the complex contains the ubiquitin conjugating enzyme Rad6 and Rad18, a protein containing a RING finger motif and a nucleotide binding motif. The yeast Rad6-Rad18 heterodimer has ubiquitin conjugating activity, binds single-stranded DNA, and possesses single-stranded DNA-dependent ATPase activity.
Identifier: GO:0097505
Parent terms: is a ubiquitin ligase complex
Aspect: cellular component
Evidence codes: IBA biological aspect of ancestor

Genes annotated directly (1):
- RAD18 (RAD18 E3 ubiquitin protein ligase): part of, IBA
